Organism: Homo sapiens
Source: Enrichr library Rummagene transcription factors
Set type: gene sets mined from supplementary tables of open-access papers
Resource: https://rummagene.com/

Genes (14):
BMP4, BMPR1A, ESRP1, FGF10, FGF18, FOLR1, GLI3, IRF6, MSX1, SKI, SOX11, SP8, TBX10, WNT9B

Gene set: PMC6494499-aaw0946 Tables S1 To S4.xlsx-Supplement Table 4a-Genes Involved In Isolated CL P Or CP In Mouse KO KD Models AR
Study: PMC6494499
